Organism: Drosophila melanogaster
Source: Gene Ontology annotations
Aspect: biological process
Evidence codes: IDA direct assay

Genes annotated directly (1):
- Balat: involved in, IDA PMID:28806173

GO term: beta-alanine transport
The directed movement of beta-alanine, 3-aminopropanoic acid, into, out of or within a cell, or between cells, by means of some agent such as a transporter or pore.
Identifier: GO:0001762
Parent terms: is a neutral amino acid transport; is a carboxylic acid transport; is a nitrogen compound transport
